negative regulation of response to endoplasmic reticulum stress
Homo sapiens, Gene Ontology annotations

Any process that stops, prevents or reduces the frequency, rate or extent of a response to endoplasmic reticulum stress.

Identifier: GO:1903573
Synonyms: down regulation of cellular response to endoplasmic reticulum stress; down regulation of ER stress response; down regulation of response to endoplasmic reticulum stress; down regulation of response to ER stress; down-regulation of cellular response to endoplasmic reticulum stress; down-regulation of ER stress response
Parent terms: is a negative regulation of cellular process; is a negative regulation of response to stimulus; is a regulation of response to endoplasmic reticulum stress
Regulates: negatively regulates response to endoplasmic reticulum stress
Child terms with annotated genes: negative regulation of endoplasmic reticulum unfolded protein response (22); negative regulation of endoplasmic reticulum stress-induced intrinsic apoptotic signaling pathway (19); negative regulation of ERAD pathway (7)
Aspect: biological process
Evidence codes: IEA electronic annotation; IMP mutant phenotype; ISS sequence or structural similarity

Genes annotated directly (4):
- CLU (clusterin): involved in, IMP PMID:21803450
- WFS1 (wolframin ER transmembrane glycoprotein): involved in, IMP PMID:23035048; IEA
- NR1H2 (nuclear receptor subfamily 1 group H member 2): involved in, ISS
- SIGMAR1 (sigma receptor chaperone 1): involved in, IEA

Genes annotated directly: involved in, ISS; IEA (4):
ALOX5, AQP11, LPCAT3, NR1H3

Further genes annotated to more specific terms (42):
ABCA7, SVIP, SYVN1, HYOU1, IKBKG, NCK1, PPP1R15B, CREBRF, OPA1, SGTA, CREB3, HERPUD1, TMBIM6, ATAD3A, SELENOS, UBXN2A, DNAJB9, UBXN1, RACK1, XBP1, MAGEA3, USP14, PRKN, BCL2L1, PARK7,
AKT3, TXNDC12, USP25, NCK2, AKT2, PTPN1, LRRK2, CREB3L1, HSPA5, UFL1, MIR199A1, ATF6B, DDRGK1, HSPA1A, BFAR, PPP1R15A, AKT1
